Organism: Aspergillus nidulans FGSC A4
Source: Gene Ontology annotations
Aspect: molecular function
Evidence codes: IBA biological aspect of ancestor

Genes annotated directly: enables, IBA (5):
- ANIA_06387 (MFS transporter)
- ANIA_07351 (MFS transporter)
- ANIA_06412 (protein xtrA)
- ANIA_09472 (uncharacterized protein)
- ANIA_11037 (uncharacterized protein)

GO term: monoamine:proton antiporter activity
Enables the transfer of a solute or solutes from one side of a membrane to the other according to the reaction: H+(out) + monoamine(in) = H+(in) + monoamine(out).
Identifier: GO:0015311
Synonyms: monoamine:hydrogen antiporter activity
Parent terms: is a monoamine transmembrane transporter activity; is a proton transmembrane transporter activity; is a antiporter activity
